Disease: Becker disease
Species: Danio rerio
Database: Alliance of Genome Resources disease annotations
Description: A myotonia congenita that is characterized by muscle stiffness and an inability of the muscle to relax after voluntary contraction and that has material basis in homozygous or compound heterozygous mutation in the gene encoding skeletal muscle chloride channel-1 (CLCN1) on chromosome 7q34.
Identifier: DOID:0081335
Synonyms: CONGENITAL MYOTONIA, AUTOSOMAL RECESSIVE FORM; Myotonia Congenita, Autosomal Recessive
Parent terms: is a autosomal recessive disease; is a myotonia congenita
Evidence codes: IEA electronic annotation

Associated genes (2):
- clcn1a (chloride voltage-gated channel 1a): implicated via orthology, IEA based on CLCN1 (Hsa)
- clcn1b (chloride voltage-gated channel 1b): implicated via orthology, IEA based on CLCN1 (Hsa)
